# CORILAGIN

Organism: Homo sapiens
Source: Probes & Drugs

Targets (17):
- ECE1 (endothelin converting enzyme 1): cellular pActivity 5.89
- MUS81 (MUS81 structure-specific endonuclease subunit): cellular pActivity 5.89
- NS5B: biochemical pActivity 4.7
- PRKCA (protein kinase C alpha): biochemical pActivity 4.7
- PRKCB (protein kinase C beta): biochemical pActivity 4.7
- PRKCD (protein kinase C delta): biochemical pActivity 4.7
- PRKCE (protein kinase C epsilon): biochemical pActivity 4.7
- PRKCG (protein kinase C gamma): biochemical pActivity 4.7
- PRKCH (protein kinase C eta): biochemical pActivity 4.7
- PRKCI (protein kinase C iota): biochemical pActivity 4.7
- PRKCQ (protein kinase C theta): biochemical pActivity 4.7
- PRKCZ (protein kinase C zeta): biochemical pActivity 4.7
- PRKD1 (protein kinase D1): biochemical pActivity 4.7
- PRKD3 (protein kinase D3): biochemical pActivity 4.7
- RAD52 (RAD52 DNA repair protein): biochemical pActivity 6.06
- SQLE (squalene epoxidase): biochemical pActivity 5.4
- TOP1 (DNA topoisomerase I): biochemical pActivity 4.4
